Organism: Danio rerio
Source: Gene Ontology annotations
Aspect: molecular function
Evidence codes: IBA biological aspect of ancestor

Genes annotated directly (2):
- akap6 (A-kinase anchoring protein 6): enables, IBA
- syne1a (spectrin repeat containing, nuclear envelope 1a): enables, IBA

GO term: cytoskeleton-nuclear membrane anchor activity
The binding activity of a molecule that brings together a cytoskeletal protein or protein complex and a nuclear membrane lipid or membrane-associated protein, in order to maintain the localization of the cytoskeleton at a specific location of the nuclear membrane.
Identifier: GO:0140444
Synonyms: cytoskeletal protein-nuclear membrane adaptor activity; cytoskeletal protein-nuclear membrane anchor activity; cytoskeleton nuclear membrane anchor activity; nuclear membrane-cytoskeleton anchor activity
Parent terms: is a protein-membrane adaptor activity
